Compounds and their targets, Probes & Drugs
Organism: Homo sapiens
Each line gives the genes, then the name.

SCN9A (biochemical pActivity 5.18) -> PD190354
SCN9A (biochemical pActivity 5.18; cellular pActivity 5.18) -> PD189598
SCN9A (biochemical pActivity 5.19) -> PD190288
SCN9A (biochemical pActivity 5.19) -> PD190862
SCN9A (biochemical pActivity 5.19; cellular pActivity 5.19) -> PD189603
SCN9A (biochemical pActivity 5.19; cellular pActivity 5.19) -> PD192259
SCN9A (biochemical pActivity 5.2) -> PD190860
SCN9A (biochemical pActivity 5.21) -> PD191007
SCN9A (biochemical pActivity 5.21; cellular pActivity 5.21) -> PD190106
SCN9A (biochemical pActivity 5.21; cellular pActivity 5.21) -> PD190293
SCN9A (biochemical pActivity 5.22) -> PD191365
SCN9A (biochemical pActivity 5.22; cellular pActivity 5.22) -> PD189322
SCN9A (biochemical pActivity 5.22; cellular pActivity 5.22) -> PD190098
SCN9A (biochemical pActivity 5.23) -> PD190626
SCN9A (biochemical pActivity 5.23; cellular pActivity 5.23) -> PD190296
SCN9A (biochemical pActivity 5.24) -> PD190625
SCN9A (biochemical pActivity 5.24; cellular pActivity 5.24) -> PD190280
SCN9A (biochemical pActivity 5.24; cellular pActivity 5.24); SCN5A (biochemical pActivity 4.52; cellular pActivity 4.52) -> PD191834
SCN9A (biochemical pActivity 5.25) -> PD191006
SCN9A (biochemical pActivity 5.26) -> PD191479
SCN9A (biochemical pActivity 5.26; cellular pActivity 5.26) -> PD190396
SCN9A (biochemical pActivity 5.27) -> PD181604
SCN9A (biochemical pActivity 5.27) -> PD191478
SCN9A (biochemical pActivity 5.27; cellular pActivity 5.27); RORC (biochemical pActivity 4.7) -> PD189106
SCN9A (biochemical pActivity 5.28) -> PD189524
SCN9A (biochemical pActivity 5.28); SCN1A (biochemical pActivity 4.72); SCN5A (biochemical pActivity 4.11) -> PD191895
SCN9A (biochemical pActivity 5.28; cellular pActivity 5.28) -> PD190334
SCN9A (biochemical pActivity 5.28; cellular pActivity 5.28) -> PD191945
SCN9A (biochemical pActivity 5.29) -> PD190290
SCN9A (biochemical pActivity 5.29) -> PD190624
SCN9A (biochemical pActivity 5.2; cellular pActivity 5.2) -> PD190442
SCN9A (biochemical pActivity 5.3) -> PD189563
SCN9A (biochemical pActivity 5.3) -> PD189565
SCN9A (biochemical pActivity 5.3) -> PD189579
SCN9A (biochemical pActivity 5.3) -> PD190623
SCN9A (biochemical pActivity 5.31) -> PD191005
SCN9A (biochemical pActivity 5.31; cellular pActivity 5.31) -> PD191851
SCN9A (biochemical pActivity 5.31; cellular pActivity 5.31); SCN5A (biochemical pActivity 5.47; cellular pActivity 5.47) -> PD191934
SCN9A (biochemical pActivity 5.32) -> PD191004
SCN9A (biochemical pActivity 5.33) -> PD190385
